GO term: cytoskeletal protein-membrane anchor activity
Species: Sus scrofa
Database: Gene Ontology annotations
Description: The binding activity of a molecule that brings together a cytoskeletal protein or protein complex and a plasma membrane lipid or membrane-associated protein, in order to maintain the localization of the cytoskeleton at a specific cortical membrane location.
Identifier: GO:0106006
Synonyms: cytoskeletal protein to membrane recruiting activity
Parent terms: is a cytoskeletal adaptor activity; is a protein-membrane adaptor activity
Aspect: molecular function
Evidence codes: IBA biological aspect of ancestor; IEA electronic annotation

Genes annotated directly (6):
- ACTR1A (actin related protein 1A): contributes to, IBA
- ACTR1B (actin related protein 1B): contributes to, IBA
- DCTN2 (dynactin subunit 2): contributes to, IBA
- HIP1 (huntingtin interacting protein 1): enables, IBA
- HIP1R (huntingtin interacting protein 1 related): enables, IBA
- JUP (junction plakoglobin): enables, IEA
